CymR / NsrR – Sulfur and Nitrate Respiration iModulon
Bacillus subtilis 168, iModulonDB, dataset nicolas

Regulator: [SigA  and  CymR]  or  [ResD  and  SigA  and  NsrR]
Function: Import and utilization of sulfonate and cystine for cysteine production. Nitrite reduction
Category: Multi-Purpose
Overlap with the known regulon: precision 91%, recall 34%
Method: independent component analysis of an RNA expression compendium
Expression variance explained: 0.34%

Member genes:
- nasF (BSU_03280): uroporphyrinogen methyltransferase [Coenzyme transport and metabolism]
- nasD (BSU_03300): assimilatory nitrite reductase (subunit) [Energy production and conversion]
- S144 (new_490527_490638_c): independent transcript
- ssuB (BSU_08830): aliphatic sulfonate [SW|ABC transporter] (binding protein) [Inorganic ion transport and metabolism]
- ssuA (BSU_08840): aliphatic sulfonate ABC transporter (binding lipoprotein) [Cell wall/membrane/envelope biogenesis]
- ssuC (BSU_08850): aliphatic sulfonate [SW|ABC transporter] (permease) [Inorganic ion transport and metabolism]
- ssuD (BSU_08860): aliphatic sulfonate monooxygenase [Energy production and conversion]
- hmp (BSU_13040): flavohemoglobin [Energy production and conversion]
- S467 (new_1374025_1374396): intergenic region
- ykjA (BSU_13060): unknown [Function unknown]
- ytnM (BSU_29280): unknown [Function unknown]
- sndA (BSU_29290): sulphur compound N-deacetylase [Amino acid transport and metabolism]
- ribR (BSU_29300): riboflavin kinase with preference for dihydroriboflavin [Coenzyme transport and metabolism]
- cmoJ (BSU_29310): alkyl monooxygenase [Energy production and conversion]
- cmoI (BSU_29320): unknown [Post-translational modification, protein turnover, and chaperones]
- cmoO (BSU_29330): monooxygenase
- tcyN (BSU_29340): cystine [SW|ABC transporter ](ATP-binding protein)
- tcyM (BSU_29350): cystine [SW|ABC transporter] (permease) [Intracellular trafficking and secretion]
- tcyL (BSU_29360): cystine [SW|ABC transporter] (permease) [Inorganic ion transport and metabolism]
- tcyK (BSU_29370): cystine [SW|ABC transporter] (binding protein) [Cell wall/membrane/envelope biogenesis]
- tcyJ (BSU_29380): cystine [SW|ABC transporter] (binding protein) [Amino acid transport and metabolism]
- snaA (BSU_29390): sulphur N-acetylase [Transcription]
